Organism: Dictyostelium discoideum
Source: Gene Ontology annotations
Aspect: biological process
Evidence codes: IBA biological aspect of ancestor; IDA direct assay; IEA electronic annotation; ISS sequence or structural similarity

Genes annotated directly (9):
- fba (fructose 1,6-bisphosphate aldolase): acts upstream of or within, ISS | involved in, IEA; IBA
- pgkA (calmodulin-binding protein): acts upstream of or within, ISS PMID:15363631 | involved in, IEA; IBA
- DDB_G0281523 (hypothetical protein): involved in, IEA
- gpmA (phosphoglycerate mutase): acts upstream of or within, ISS | involved in, IEA
- gpdA (NAD+-dependent glyceraldehyde phosphate dehydrogenase): acts upstream of or within, ISS | involved in, IBA; IEA
- DDB_G0280831 (phosphoglycerate mutase domain-containing protein): involved in, IEA
- tpiA (triose phosphate isomerase): acts upstream of or within, ISS | involved in, IEA; IBA
- glk (hypothetical protein): involved in, IDA PMID:15643062; IEA
- pfkA (hypothetical protein): involved in, IEA

Genes annotated directly: involved in, IEA; IBA (4):
enoA, gpi, pyk, enoB

GO term: glycolytic process
The chemical reactions and pathways resulting in the breakdown of a carbohydrate into pyruvate, with the concomitant production of a small amount of ATP and the reduction of NAD(P) to NAD(P)H. Glycolysis begins with the metabolism of a carbohydrate to generate products that can enter the pathway and ends with the production of pyruvate. Pyruvate may be converted to acetyl-coenzyme A, ethanol, lactate, or other small molecules.
Identifier: GO:0006096
Parent terms: is a pyruvate metabolic process; is a generation of precursor metabolites and energy; is a carbohydrate catabolic process; is a pyridine nucleotide catabolic process; is a ADP catabolic process; is a ATP metabolic process; is a nicotinamide nucleotide metabolic process; part of aerobic respiration
Child terms with annotated genes: glycolytic process through fructose-6-phosphate (3)
